Organism: Homo sapiens
Source: DisGeNET, all sources
Class: Neoplastic Process

Score below 0.1, mostly text-mined (7):
CD34, GATA3, ITGAM, LMO2, LYL1, ZEB2, ZEB2-AS1

Disease: Early T Acute Lymphoblastic Leukemia
UMLS: C4329780
